Set: COLO 792
Species: Homo sapiens
Database: Enrichr library DepMap WG CRISPR Screens Broad CellLines 2019
Set type: genes whose CRISPR knockout reduces the fitness of a cancer cell line
Resource: https://depmap.org/

Genes (488):
KXD1, KCNA10, H2BC18, COA3, SUPT20H, PPP2R2A, NDUFS8, CSH2, NDUFS1, IBA57, BHLHE41, ATXN7L3, BHLHA15, CYB5B, SMARCA4, DUS2, UBE2G2, PDE12, NARS2, SCAF1, NDUFB3, TMEM201, PAXIP1, GAB2, VDAC2,
MEAF6, SYT15, EEF1E1, PXN, ENSA, CAND1, SRSF9, KMT2D, DHRS4, SUDS3, WDR83OS, FIS1, DLG5, MCRS1, ZC3H10, SHOC2, LST1, FDX1, ACD, MRPL24, KPNA2, DYRK1A, UCHL5, HOXC4, NUBPL,
COX11, CDCA3, GCSH, NSMCE4A, RAF1, DOLPP1, OPA1, TFAP2A, LINC02875, ZNF335, UBAP2L, PSMD9, TADA1, PSME3, EP300, STT3B, MT2A, MRPL58, THUMPD1, DLD, DPH1, VPS72, CCNL2, MTMR9, MINDY1,
DIDO1, AHCYL1, UBE4B, CS, NDUFA10, MYO9B, ADNP, IGF1R, H1-4, CTU1, ZNF536, LEO1, TMT1A, TRIM49C, CLK2, OGDH, CENPP, PRODH2, ATP5MG, EMC2, TIMM17A, TERF2IP, FECH, FCHO2, IPO5,
IRS2, WASHC5, MTG1, PTMA, GATC, TAF12, MED23, ILK, MTRF1L, RIC8A, H2BC10, INO80B, SLC30A9, GFPT1, DDX28, SLC39A10, ICMT, MRPL48, TRIM37, IPPK, SCYL1, NGRN, NBPF15, SETD5, TFB1M,
PDCD6IP, MRPS18C, ZNF33B, DMRTA2, COA5, NDUFC2, AKR7A3, RBM23, LIPT1, INTS12, ARF6, PDSS1, DDX19B, NPIPB5, DEPDC1, SNX32, ASS1, DDI2, CTDNEP1, SLC25A28, NUP42, ADAR, LIPT2, TRIOBP, MRPL44,
NDUFA9, SOX10, H4C12, DERL2, DMAC1, NDUFV2, SMARCA5, MPHOSPH6, ATG2A, H2BC3, MTRFR, CEP55, XPOT, ACLY, TBP, TMEM242, CCP110, NDUFS7, MRPL51, MTERF4, CAPRIN1, H3C1, OR4N2, ECT2L, ZMPSTE24,
NACC2, FLOT1, QRICH1, DCPS, MARCKS, DPH2, PDCD2L, LLPH, TRIT1, VPS54, MBNL1, ACTR5, BACC1, VCPIP1, DGCR8, ABCG1, CGGBP1, GNB2, GNAI2, RANBP3, IRF4, NCOA4, MCTP1, MTRNR2L1, TMEM208,
DDA1, BORCS8, H2AC17, KDM4A, ATG13, PDCL, WDR48, CRTC2, APC, ACAD9, CFAP410, NUP50, FANCA, TGFBR1, RPL13A, RNF25, COQ6, MRPL46, ARHGAP23, NDUFC1, FITM1, NF2, PSPC1, C19orf25, ATP5PF,
ZNF593, VAC14, MAFF, ZNF277, SEPHS1, TAF6L, PSENEN, FANCM, ZNF143, COA6, COQ5, TRIM48, MECR, ATP5F1A, MICOS13, ZFR, ZBTB7A, COX16, TRMT6, NAA30, TYRO3, SSB, NBN, UBE2O, NDUFB5,
UQCC2, POM121C, C16orf86, HEATR3, IRX3, PDSS2, SLX9, ELOF1, ELOA, UBE2Z, CPEB1, RPIA, MRPL47, PEF1, ZEB2, TRAPPC2L, ZNF384, PALB2, SPRING1, MRPL37, ATG9A, H2BC15, SPNS1, FCGR1BP, OGFOD1,
ATP5PB, CEP68, USP19, GABPB1, NGLY1, MRPL1, AMD1, COXFA4, SCGB1D1, FBXW11, NAA40, GATAD2A, COP1, GZMH, NEK1, CASC3, GLRX3, TPBGL, DCAF6, CDYL, GTF3C3, REXO2, NDUFAF5, MALSU1, CKS1B,
CERCAM, ATP6V0D1, NDUFB7, BRIP1, PAGR1, NDUFAF4, PNISR, LCMT1, DPPA5, SAP130, H2BC12, POLG, CHD1, E2F3, MUS81, TIMMDC1, MRM3, SOS1, KCNJ4, SUCO, GPATCH1, SPTSSA, DSCC1, PCM1, PRKAR2A,
SP2, BPTF, COX10, FOXRED1, RB1CC1, C1orf74, CARS2, ABCB10, PFDN4, ITGAV, DPH5, GOLGA6L10, MTERF3, SP1, OXSM, ASF1B, ERCC4, FANCF, CLCN7, SMG8, FAAP20, RPUSD4, COX18, NEDD9, KRAS,
PSME2, SPRR2G, NDUFB9, CEP152, YPEL1, MRPS30, EPC2, EML2-AS1, RFK, PCDHA4, MTMR6, VDAC1, OXA1L, ZNF469, VPS26A, CHTOP, MYB, COX4I1, CNEP1R1, NSUN4, OSBP, PSMF1, CDC42SE1, BTAF1, ACOT12,
WDR88, NDUFAF1, RHOA, IST1, CHKA, NUP37, WHAMM, WASHC3, TAPT1, TPH2, MITF, ATP5PO, DHX38, GTPBP10, NXT1, HS6ST1, BCL2L2, COG7, ZC3H11A, LIAS, KRTAP9-4, YWHAZ, PYURF, DARS2, API5,
GATB, ANKRD11, KAT7, ZNF367, SP3, SCO1, GADD45GIP1, MRM2, WSB2, MMP17, PGM3, TIPRL, COPS9, ITGB5, OGA, TMEM41B, TSC22D2, MED24, EMC6, NDUFAF7, FABP5, COG6, CRTC3, RBIS, NDUFAF6,
GOLGA6B, EXOC2, PRAMEF5, MAEA, CARM1, CHTF18, KMT5A, RMND1, DNAJC13, NIPBL, USP35, COX19, NDUFA5, POC1A, SOX9, TBC1D28, BORCS5, MDM2, CIT, MRPS28, HLA-A, PTP4A1, SLBP, TAF5L, MRPL23,
COQ7, VPS4B, KRTAP19-3, HNRNPF, MRPS15, RPUSD3, CAMLG, KEAP1, TFPT, NISCH, TBL1XR1, COX6B1, PRKCE, MEMO1, MRPL22, TVP23C, DLST, NDUFS3, PIAS1, KMT2B, MARCHF5, KNTC1, LIN52, CDK4, GTSE1,
RANBP1, PI4KB, CLCC1, H3-3B, JTB, TRMT10C, RTN4IP1, TLK2, WARS2, KIF20B, LIMS1, BRD8, FIG4
